Set: HCC44
Species: Homo sapiens
Database: Harmonizome dataset CCLE Cell Line Gene CNV Profiles
Set type: cell line
Association: gene-cell line associations by copy number variation of gene across cell lines
Measurement: copy number variation by microarray

High copy number (169):
TMEM35A, ACTR3C, GPC3, CDH18, TERF1, SBSPON, AHI1-DT, LOC100130301, TSIX, XIST, MIR4637, OTULINL, OTULIN, ANKH, LOC100130744, VSIG1, TEX13B, MID2, DNAH5, CHIC1, JPX, MIR421, MIR374C, MIR374A, ZCCHC13,
MIR374B, MIR545, RPS6KA6, HDX, CYLC1, HMGN5, SH3BGRL, BRWD3, POU3F4, FTX, CDH12, LRRC14B, CCDC127, PLEKHG4B, RNASE6, EDDM3B, EDDM3A, ANG, SDHA, PDCD6, SLC9A3-OT1, MIR4456, AHRR, EXOC3-AS1, EXOC3,
SLC9A3, GUSBP1, POF1B, UBE2DNL, ZNF711, LOC401177, BASP1-AS1, BASP1, TRIO, CFAP90, FASTKD3, CYP2A7, APOOL, SATL1, RNASE4, CEP72, MARCHF11, ZNF622, RETREG1, ADCY2, LOC442132, TAS2R1, MTRR, MIR4636, MIR4458,
MIR4458HG, LOC729506, MYO10, SNHG18, SNORD123, LRRC42, ATPSCKMT, TRIP13, MIR4457, CLPTM1L, FBXL7, CCT5, MARCHF6, ANKRD33B, ROPN1L, SLC6A3, LINC01134, SMIM1, CCDC27, GFOD3P, C1orf174, LRRC47, DFFB, CEP104, DAP,
BRD9, LOC284661, CMBL, LOC285692, SEMA5A, MIR4635, LOC100506688, NKD2, TPRG1L, WRAP73, TP73, AJAP1, MIR1208, MIR4689, LINC01346, MIR4417, SLC6A19, VAMP3, UTS2, PER3, MIR551A, SLC6A18, ACOT7, TPPP, HES3,
GPR153, RPL22, ICMT, RNF207, CHD5, TNFRSF9, PARK7, ERRFI1, TERT, KCNAB2, MIR4252, HES2, ESPN, PRDM16-DT, ACTRT2, MIR4251, NOL9, PLEKHG5, TAS1R1, TNFRSF25, ZBTB48, MIR1207, KLHL21, THAP3, PHF13,
SLC45A1, DNAJC11, ARHGEF16, MEGF6, ZNF726, MIR1206, LOC392232, NPHP4, PRDM16, MIR1205, CTNND2, HAVCR1P1, ZNF254, KRT17P5, PMCHL1, CASC8, ZDHHC11, PLCH2, PANK4

Low copy number (202):
FAR1 ZNF678 SERPINC1 CSH1 SLC38A10 XDH DPYD MCM5 LOC649352 NEIL3 CDH10 ETS1 SIGLEC14 LINC00869 RMST PLXNC1 NBEAL1 GRIK4 CEBPB SPATA2 TRERNA1 AXDND1 DPM1 KCNG1 PRODH
PEDS1 UBE2V1 PEDS1-UBE2V1 MOCS3 MIR645 BCAS4 RIPOR3 PARD6B RNF114 LOC401134 ADNP ADGRD1 SNORD12 ZFAS1 SNORD12B SNORD12C SLC9A8 ARFGEF2 MIR5692A1 CNTN5 ZNFX1 KCNB1 DDX27 LINC00494 ARSB
CSE1L B4GALT5 MYL9 RAB5IF TGIF2-RAB5IF TGIF2 SLA2 DSN1 SNAI1 PTPN1 KLF12 PREX1 STAU1 KCNK15 CCN5 NDRG3 MIR3646 TTPAL PTGIS DLGAP4 LINC01260 NCOA3 OSER1-DT LOC100131496 PKIG
SERINC3 FAM66A FITM2 GDAP1L1 R3HDML OSER1 PABPC1L2B NAP1L2 PABPC1L2A NAP1L6P FAM226A FAM226B MIR3616 RIMS4 ZMYND8 MTCL2 SLC2A10 TP53RK CDX4 TTI1 SLC35H1 ZNF334 OCSTAMP ZNF663P ELMO2
MKRN7P SLC12A5 CDH22 CD40 NCOA5 LRATD2 LOC100287792 PHKA1 ADIG JPH2 TLDC2 SULF2 ADA RPRD1B HNF4A PCAT1 WFDC12 KCNS1 WFDC5 STK4 YWHAB PI3 SEMG2 TGM2 BPI
SNHG17 SNHG11 SNORA71A SNORA60 SNORA71B SNORA71D SNORA71C SNORA71E RALGAPB UBE2C TNNC2 WFDC9 WFDC10A WFDC11 WFDC6 SPINT3 EPPIN-WFDC6 EPPIN WFDC10B WFDC13 SLPI L3MBTL1 RBPJL TP53TG5 SYS1
SDC4 SRSF6 MYBL2 MROH8 RABGAP1L VSTM2L LINC00489 SAMHD1 TENM3 KIAA1755 STK4-DT PABPC1L SEMG1 PLTP PCIF1 CTSA SLC13A3 SNX21 MMP9 WFDC2 PIGT MATN4 IFT52 GTSF1L LOC100132741
LINC00891 RPN2 BLCAP NNAT GHRH MANBAL CTNNBL1 ASAH2 SLC32A1 ACTR5 TOX2 SACK1D PPP1R16B TOMM34 ZSWIM1 SPATA25 NEURL2 WFDC3 DNTTIP1 ZSWIM3 ACOT8 ZNF335 OGT INGX TAF1
SRC LINC00861
